Organism: Danio rerio
Source: ZFIN single-gene phenotypes, by affected structure or process
Aspect: zebrafish anatomy

Genes whose perturbation gives this phenotype (15):
- cdx4 (caudal type homeobox 4): (decreased length) cdx4<tv205c/tv205c> (TU) ZDB-PUB-071029-9
- cyp26a1 (cytochrome P450 family 26 subfamily A member 1): (mislocalised) TU + MO1-cyp26a1 ZDB-PUB-160715-7
- efhc2 (EF-hand domain containing 2): (increased distribution) WT + MO2-efhc2 ZDB-PUB-181024-6; (mislocalised) WT + MO1-efhc2 ZDB-PUB-181024-6; (mislocalised) WT + MO2-efhc2 ZDB-PUB-181024-6; 2 more
- elovl1b (ELOVL fatty acid elongase 1b): (decreased distribution) WT + MO1-elovl1b ZDB-PUB-160415-3
- emx1 (empty spiracles homeobox 1): (increased distribution) WT + MO3-emx1 + MO4-emx1 ZDB-PUB-181224-8; (increased length) WT + MO3-emx1 + MO4-emx1 ZDB-PUB-181224-8; (increased volume) WT + MO3-emx1 + MO4-emx1 ZDB-PUB-181224-8
- fxn (frataxin): (decreased distribution) WT + MO1-fxn ZDB-PUB-250109-59
- gldc (glycine decarboxylase): (increased distribution) WT + MO1-gldc + MO2-gldc ZDB-PUB-221224-9
- irx3b (iroquois homeobox 3b): (decreased amount) TU + MO1-irx3b ZDB-PUB-181106-27; (absent) TU + MO1-irx3b + MO2-irx3b ZDB-PUB-110719-34; (mislocalised) TU + CRISPR1-irx3b + CRISPR2-irx3b ZDB-PUB-181106-27; 15 more
- pls3 (plastin 3 (T isoform)): (spatial pattern) WT + MO2-pls3 ZDB-PUB-210515-12
- ptger2a (prostaglandin E receptor 2a (subtype EP2)): (increased size) TU + MO1-ptger2a ZDB-PUB-161221-3; (increased distribution) TU + MO1-ptger2a ZDB-PUB-161221-3; (increased distribution) TU + MO2-ptger2a ZDB-PUB-161221-3; 1 more
- ptger4a (prostaglandin E receptor 4 (subtype EP4) a): (increased distribution) TU + MO1-ptger4a ZDB-PUB-161221-3; (increased size) TU + MO2-ptger4a ZDB-PUB-161221-3; (increased size) TU + MO1-ptger4a ZDB-PUB-161221-3; 1 more
- ptgs1 (prostaglandin-endoperoxide synthase 1): (increased distribution) TU + MO1-ptgs1 ZDB-PUB-161221-3; (increased size) TU + MO1-ptgs1 ZDB-PUB-161221-3
- tfap2a (transcription factor AP-2 alpha): (decreased distribution) TU + MO4-tfap2a ZDB-PUB-190605-5; (decreased amount) TU + MO4-tfap2a ZDB-PUB-190605-5; (absent) tfap2a<nt30/nt30> ZDB-PUB-190605-5; 13 more
- tp53 (tumor protein p53): (mislocalised posteriorly) TU + MO1-tp53 ZDB-PUB-141230-12
- wwtr1 (WW domain containing transcription regulator 1): (decreased length) sqet11Et + MO1-wwtr1 + MO4-tp53 ZDB-PUB-150808-10

Phenotype: pronephric distal early tubule
Portion of the pronephric duct (or tubule as described by Wingert et al, 2007) which is just posterior to the proximal straight tubule.
Identifier: ZFA:0001622
Synonyms: pronephric distal early tubules
Parent terms: is a anatomical entity; is a duct; part of pronephric duct
